Set: pyrimidine nucleoside biosynthetic process
Species: Homo sapiens
Database: Harmonizome dataset GO Biological Process Annotations 2015
Description: The chemical reactions and pathways resulting in the formation of one of a family of organic molecules consisting of a pyrimidine base covalently bonded to a sugar ribose (a ribonucleoside) or deoxyribose (a deoxyribonucleoside). (Gene Ontology, GO_0046134)
Link: http://amigo.geneontology.org/amigo/term/GO:0046134
Set type: biological process

Genes (31):
- CAD (carbamoyl-phosphate synthetase 2, aspartate transcarbamylase, and dihydroorotase)
- CDA (cytidine deaminase)
- CMPK1 (cytidine/uridine monophosphate kinase 1)
- CTPS1 (CTP synthase 1)
- CTPS2 (CTP synthase 2)
- DCK (deoxycytidine kinase)
- DCTD (dCMP deaminase)
- DHFR2 (dihydrofolate reductase 2)
- DHODH (dihydroorotate dehydrogenase (quinone))
- DPYD (dihydropyrimidine dehydrogenase)
- DUT (deoxyuridine triphosphatase)
- NME1 (NME/NM23 nucleoside diphosphate kinase 1)
- NME3 (NME/NM23 nucleoside diphosphate kinase 3)
- NME4 (NME/NM23 nucleoside diphosphate kinase 4)
- NME5 (NME/NM23 family member 5)
- NME6 (NME/NM23 nucleoside diphosphate kinase 6)
- NME7 (NME/NM23 family member 7)
- NME8 (NME/NM23 family member 8)
- NME9 (NME/NM23 family member 9)
- RP2 (RP2 activator of ARL3 GTPase)
- TK1 (thymidine kinase 1)
- TK2 (thymidine kinase 2)
- TYMP (thymidine phosphorylase)
- TYMS (thymidylate synthetase)
- UCK1 (uridine-cytidine kinase 1)
- UCK2 (uridine-cytidine kinase 2)
- UCKL1 (uridine-cytidine kinase 1 like 1)
- UMPS (uridine monophosphate synthetase)
- UPP1 (uridine phosphorylase 1)
- UPP2 (uridine phosphorylase 2)
- UPRT (uracil phosphoribosyltransferase homolog)
